Organism: Homo sapiens
Source: Enrichr library CCLE Proteomics 2020
Set type: proteins with high abundance in a cell line or tissue by mass spectrometry
Resource: https://portals.broadinstitute.org/ccle

Genes (585):
AAGAB ACACA ACAT2 ACTR10 ACTR1A ADAM12 ADISSP AGFG2 AKAP11 AKAP12 AKAP7 AKIP1 AKIRIN1 AKT1S1 AMPH ANKHD1 ANKIB1 ANKMY2 ANKS1B AP3S1 AP5S1 APBB1 APOB APPL1 ARAP1
ARF4 ARHGAP1 ARHGDIA ARIH1 ARPC1A ATG12 ATG16L1 ATG2A ATG3 ATG5 ATG9A ATP13A3 ATP1B3 ATP2B2 ATP6V1D ATP6V1E1 ATP9A ATP9B AURKA B3GLCT BAG3 BAG6 BBS2 BICD2 BNIP3
BOD1 BRAT1 BRI3 BSDC1 BUB1B C11orf68 C7orf25 CA12 CA13 CALCOCO1 CALCOCO2 CAP1 CAP2 CAPRIN1 CAPZA2 CASP4 CASP9 CC2D1B CCDC57 CCNB1 CCT2 CDC23 CDC25B CDC25C CDC26
CDK10 CDK16 CEND1 CENPH CENPM CEP41 CEP43 CEP55 CERK CETN3 CFAP36 CFAP410 CFL2 CHM CHML CHMP2A CHMP3 CHMP4B CIP2A CKAP5 CKS2 CLCN6 CLIP1 CLIP2 CLTC
COL13A1 COL6A2 COL6A3 COMMD1 COMMD4 COMMD6 COMMD8 COPE COPG2 COPRS CPEB2 CSDE1 CSE1L CTTN CUEDC1 CUL4B CXCL6 CXCL8 CXorf38 CYFIP1 CYP51A1 DAGLB DBNL DCBLD1 DCTN2
DCTN3 DCTN5 DCUN1D1 DDX3X DHPS DLC1 DNAJB2 DNAJC21 DNER DOCK10 DPH5 DPH6 DRG2 DSTN DUSP3 DYNC1LI1 DYNLRB1 DYNLT2B DYNLT3 EEF1A1P5 EEF1A2 EHD4 EIF1 EIF2A EIF3B
EIF4E2 EIF5 ELK1 ELP1 EMD ENG ENTR1 EPB41L3 ERCC6L ERRFI1 ETF1 EVI2A F2R FABP4 FAIM FAM114A1 FAM114A2 FAR1 FBLIM1 FBXO3 FBXO30 FCHO2 FDFT1 FDPS FER1L5
FLCN FLNA FLNB FLOT1 FLVCR1 FOCAD FOXP4 FTSJ1 FXR1 GABARAPL1 GABARAPL2 GCLM GDI1 GFPT2 GIGYF1 GIGYF2 GINM1 GNA12 GNE GNPDA1 GOLGA7B GOPC GPN1 GPN3 GSK3A
GSK3B GSR GYG2 HABP4 HECTD3 HERC4 HGS HHIPL2 HMGCS1 HMMR HPS3 HRC HROB HS1BP3 HSF2 HSPA4 HSPA8 HSPB8 HSPH1 HYPK IFNGR1 IFT74 IGBP1 IGF2R IGFBP4
IKBKG IL10RB IL13RA1 IL17RC IL6ST IP6K1 IPO11 IPO7 ITCH ITGA11 ITM2C JAK1 JAM3 KATNAL1 KCNJ15 KCTD10 KCTD2 KCTD5 KCTD9 KIAA0586 KIF23 KIF3A KIF3B KIF3C KIF5B
KLC1 KLC2 KLHL27 KLHL4 LAPTM4B LCMT1 LDHB LDLR LEPROT LIF LIMK1 LRP12 LRP8 LRRC15 LSS LTF LTV1 LZTFL1 MAGEA12 MAGEA2 MAGEA6 MAP1B MAP1LC3A MAP1LC3B2 MAP3K20
MAP3K3 MAP3K7 MAP4 MAP7D3 MAPK3 MAPKAPK3 MAPRE1 MAPRE2 MAPRE3 MASP2 MB21D2 MCRIP1 MDGA1 METTL5 MGRN1 MICA MITD1 MOB1B MOCS2 MT2A MTCL2 MTMR6 MVB12B MVK NAA40
NACA NACAD NAGK NAP1L4 NBR1 NCAPD2 NCAPG NCAPG2 NCAPH NCK1 NCOA4 NCOA7 NDC80 NDFIP1 NDRG3 NEDD4 NEK6 NOL7 NPLOC4 NPTN NPTX1 NQO2 NRBP1 NRG1 NRSN2
NSFL1C NUDC NUDCD3 ODF2L OGFR OPTN OSBPL9 OSMR OTULIN PAIP1 PALM2AKAP2 PASK PATL1 PBK PCDHGC4 PCYT2 PDCD1LG2 PDCL3 PDILT PDLIM4 PELO PFDN1 PFN2 PHAX PHLDA2
PIK3R2 PIR PJA2 PKLR PKM PLAAT3 PLEKHA3 PLEKHM3 PLEKHO2 PMP2 POFUT2 POLA2 POLD3 PPP1R11 PPP1R12B PPP2R5E PPP3CC PPP6R3 PRKACB PRKAR1A PRKAR1B PRKCG PRUNE2 PSMA3 PSMA4
PSMA5 PSMA7 PSMA8 PSMC2 PSMD10 PSMF1 PSMG1 PTBP2 PTOV1 PTPN12 PTPN23 PTS PTTG1IP PYGL PYROXD1 RAB31 RABGEF1 RACGAP1 RAD1 RAPGEF6 RB1CC1 RBPMS RC3H2 REEP4 RHEB
RHOA RHOC RILPL1 RIPK1 RIPOR1 RNF114 RNF14 RNF146 RNF149 RNF216 RNF24 RNF34 RPL36A RPS15A RPS3 RPS9 RPSA RRAGA RRAGC RRM2 RTL8A RUSC2 RWDD1 SACK1D SAR1B
SARAF SBDS SCAMP1 SCAND1 SCRN1 SCYL1 SDC4 SDCBP SECISBP2L SEMA4F SEPTIN2 SERINC1 SERINC3 SH3GL1 SH3GLB1 SHISA4 SKA1 SKA2 SLAIN2 SLC14A1 SLC19A1 SLC22A23 SLC25A18 SLC25A6 SLC38A2
SLC39A1 SLC6A6 SMAD3 SMC4 SMG9 SMS SNX1 SNX11 SNX12 SNX17 SNX3 SNX8 SNX9 SPAG5 SPAG9 SPANXB1 SPART SPC24 SQSTM1 SRGAP1 SRPK2 ST13 STAM2 STARD4 STARD9
STAT5B STC1 STC2 STK17B STK25 STRAP STRN STRN4 SWAP70 SYAP1 SYNC SYNJ2 TACC1 TAX1BP1 TBC1D15 TBC1D25 TBC1D9B TBCA TBK1 TCEAL1 TCF7 TEX264 TFE3 TFG TGFBR1
THY1 TKT TMED8 TMEM120A TMEM127 TMEM181 TMEM248 TMF1 TNIP1 TNIP2 TNPO3 TOLLIP TOR1B TPM1 TPM2 TPRG1L TPT1 TRAF1 TRIM32 TRIM37 TRIM55 TRIO TRIP13 TRIP6 TSC22D1
TSC22D2 TSG101 TSPYL1 TSR2 TSR3 TTK TUBA1B TUBB1 TUBB2A TUBB3 TUBB4B TUBB6 TXLNA TXNDC9 TYMS UBAC1 UBE2K UBE2O UBE2Z UCK1 UEVLD UFD1 UGCG UQCC3 URGCP
USP16 USP24 USP8 USP9X UVRAG VAMP2 VBP1 VCP VEGFA VPS37A VPS37C VPS41 VPS53 VTA1 WASL WBP2 WDR1 WDR19 WDR41 WNT5A WNT5B YAE1 YKT6 YWHAB YWHAH
YWHAQ YWHAZ ZDHHC20 ZDHHC9 ZFYVE1 ZNF286B ZNF622 ZNF777 ZWILCH ZYG11B

Set: GAMG CENTRAL NERVOUS SYSTEM TenPx42
